Disease: echolalia
Species: Homo sapiens
Database: Rat Genome Database disease ontology annotations
Description: A speech disorder that involves the automatic repetition of vocalizations made by another person.
Identifier: DOID:4188
Synonyms: echophrasia; echo reaction; echo reactions; echo speech
Parent terms: is a speech disorder
Evidence codes: IAGP association of genotype and phenotype

Genes annotated directly (15):
- ALDH7A1 (aldehyde dehydrogenase 7 family member A1): IAGP from ClinVar PMID:22371912
- BCORL1 (BCL6 corepressor like 1): IAGP from ClinVar PMID:25741868
- EHMT1 (euchromatic histone lysine methyltransferase 1): IAGP from ClinVar PMID:19264732
- GJB2 (gap junction protein beta 2): IAGP from ClinVar PMID:10204859
- HGSNAT (heparan-alpha-glucosaminide N-acetyltransferase): IAGP from ClinVar PMID:25741868
- ITPR1 (inositol 1,4,5-trisphosphate receptor type 1): IAGP from ClinVar PMID:12824425
- KCNB1 (potassium voltage-gated channel subfamily B member 1): IAGP from ClinVar PMID:1881453
- MBD5 (methyl-CpG binding domain protein 5): IAGP from ClinVar PMID:25741868
- MED12 (mediator complex subunit 12): IAGP from ClinVar PMID:25741868
- OPHN1 (oligophrenin 1): IAGP from ClinVar PMID:25741868
- RAB11A (RAB11A, member RAS oncogene family): IAGP from ClinVar PMID:25741868
- ROCK1 (Rho associated coiled-coil containing protein kinase 1): IAGP from ClinVar PMID:25741868
- SMPD4 (sphingomyelin phosphodiesterase 4): IAGP from ClinVar PMID:25741868
- UPB1 (beta-ureidopropionase 1): IAGP from ClinVar; IAGP from ClinVar PMID:28492532
- WASHC5 (WASH complex subunit 5): IAGP from ClinVar PMID:25741868

Genes annotated directly: IAGP from ClinVar (5):
- FBN2 (fibrillin 2)
- FMR1 (fragile X messenger ribonucleoprotein 1)
- NRXN1 (neurexin 1)
- NSD2 (nuclear receptor binding SET domain protein 2)
- POU3F3 (POU class 3 homeobox 3)
